Organism: Homo sapiens
Source: Enrichr library DisGeNET
Set type: genes associated with a disease
Resource: https://www.disgenet.org

Genes (18):
- TREX1 (three prime repair exonuclease 1)
- TRIM21 (tripartite motif containing 21)
- CD3G (CD3 gamma subunit of T-cell receptor complex)
- C1QA (complement C1q A chain)
- TRIM39 (tripartite motif containing 39)
- CCR4 (C-C motif chemokine receptor 4)
- CXCR3 (C-X-C motif chemokine receptor 3)
- CSNK2B (casein kinase 2 beta)
- IL18 (interleukin 18)
- IL12B (interleukin 12B)
- HLA-DQA1 (major histocompatibility complex, class II, DQ alpha 1)
- SSRP1 (structure specific recognition protein 1)
- PSORS1C1 (psoriasis susceptibility 1 candidate 1)
- TRIM39-RPP21 (TRIM39-RPP21 readthrough)
- IL2RA (interleukin 2 receptor subunit alpha)
- RO60 (Ro60, Y RNA binding protein)
- CCL17 (C-C motif chemokine ligand 17)
- HMGB1 (high mobility group box 1)

Gene set: Lupus Erythematosus, Cutaneous
